# Hemangiosarcoma

Organism: Homo sapiens
Source: DisGeNET, all sources
Class: Neoplastic Process

Score 0.3 or more (18):
- KRAS (KRas proto-oncogene, GTPase)
- TP53 (tumor protein p53)
- KDR (kinase insert domain receptor)
- PLCG1 (phospholipase C gamma 1)
- PTPRB (protein tyrosine phosphatase receptor type B)
- MYC (MYC proto-oncogene, bHLH transcription factor)
- VEGFA (vascular endothelial growth factor A)
- VEGFC (vascular endothelial growth factor C)
- HRAS (HRas proto-oncogene, GTPase)
- GJA4 (gap junction protein alpha 4)
- CTNNB1 (catenin beta 1)
- FLT1 (fms related receptor tyrosine kinase 1)
- TEK (TEK receptor tyrosine kinase)
- COL18A1 (collagen type XVIII alpha 1 chain)
- ANGPT2 (angiopoietin 2)
- CCND1 (cyclin D1)
- CSF3 (colony stimulating factor 3)
- JUN (Jun proto-oncogene, AP-1 transcription factor subunit)

Score 0.1 to 0.3 (3):
- FLT4 (fms related receptor tyrosine kinase 4)
- GJC2 (gap junction protein gamma 2)
- PALB2 (partner and localizer of BRCA2)

Score below 0.1, mostly text-mined (141):
KIT, PECAM1, MDM2, CDKN2A, PTEN, CD274, AKT1, BRAF, CD34, ERG, HIF1A, NOTCH1, PIK3CA, PROX1, RAF1, RET, SFRP2, TIE1, VWF, DLC1, YAP1, CIC, CAMTA1, POT1, MIR497,
ADRB1, ADRB2, ALK, ANXA2, ANXA6, BRCA2, TNFRSF8, CDK6, CDKN2C, CHGA, COPA, COX8A, CLDN4, CRKL, CCN2, CTLA4, DAXX, DCN, E2F3, S1PR1, EFNA3, ENG, SLC29A1, EPO, ERBB2,
ETS1, EWSR1, FLI1, FLII, MTOR, HGF, ERAS, HSP90AA1, ICAM1, CXCL10, SMAD2, MET, MFGE8, MITF, MMP1, NOS3, NOTCH2, NRAS, SERPINE1, PDK1, PIK3CB, PIK3CD, PIK3CG, PPARA, PRKCI,
MAPK1, MAP2K7, ROCK1, ROS1, RPS6, S100A1, S100A9, S100B, CCL7, SLC1A2, SLC2A1, SLC3A2, SMARCB1, SOX10, SYP, PRDX2, TERT, TFE3, THBS1, TNFAIP3, TYMS, TYR, VHL, WNT1, WT1,
XPC, SLC7A5, ADAM19, CD163, ROCK2, MAML1, CDK2AP2, EFS, DRAP1, SUB1, RPP14, NUP160, DICER1, SIRT1, SMUG1, WWTR1, LAT, LAMTOR2, SLC43A3, PRRX2, SIRT7, SF3B6, EMCN, RTEL1, ERRFI1,
UBASH3B, CEP85L, MIR122, MIR126, MIR210, MIR214, MIR222, MIR17HG, MIR340, MIR342, MIR378A, MIR483, RN7SL263P, LOC110806263, H3P8, H3P10

UMLS: C0018923
